Relations of Homo sapiens CEPT1 in curated interaction databases, through Pathway Commons

CEPT1 interacts with ACAD9 (BioGRID) [PMID 32877691]; AFDN (IntAct/BioGRID) [PMID 28514442]; AKAP1 (BioGRID) [PMID 34079125]; ARFGAP2 (IntAct/BioGRID) [PMID 28514442, 33961781]; CAPZB (BioGRID) [PMID 35271311]; CCDC47 (BioGRID) [PMID 35271311]; CCNF (BioGRID) [PMID 36114006]; CDC42 (IntAct/BioGRID) [PMID 26496610]; CFTR (IntAct) [PMID 26618866]; CHST15 (IntAct/BioGRID) [PMID 26496610]; CLEC16A (BioGRID) [PMID 36538041]; CSNK2A2 (IntAct/BioGRID) [PMID 26496610]; CYLD (BioGRID) [PMID 27591049]; DCP1B (BioGRID) [PMID 35271311]; DOT1L (BioGRID) [PMID 35850772]; EGLN3 (BioGRID) [PMID 26972000]; ELAVL1 (BioGRID) [PMID 19322201]; ELK1 (IntAct/BioGRID) [PMID 31980649]; EMD (BioGRID) [PMID 34079125]; ERBB2 (IntAct/BioGRID) [PMID 35384245]; ESR1 (IntAct/BioGRID) [PMID 31527615]; EXD2 (BioGRID) [PMID 32877691]; IMMP2L (IntAct/BioGRID) [PMID 31617661]; IQGAP1 (IntAct/BioGRID) [PMID 26496610]; KDF1 (BioGRID) [PMID 32239614].
CEPT1 interacts with KIF22 (IntAct/BioGRID) [PMID 26496610]; KLRB1 (BioGRID) [PMID 33961781]; KRT8 (BioGRID) [PMID 34079125]; MAPK6 (IntAct/BioGRID) [PMID 26972000]; MARCHF5 (BioGRID) [PMID 32877691]; MAX (BIND) [PMID 12808131]; MEN1 (BioGRID) [PMID 35850772]; MYC (BIND/IntAct/BioGRID) [PMID 12808131, 17314511]; MYH14 (IntAct/BioGRID) [PMID 26496610]; NMRAL1 (BioGRID) [PMID 31796584]; OAZ1 (IntAct/BioGRID) [PMID 26496610]; OTULINL (BioGRID) [PMID 31056421]; PEX3 (BioGRID) [PMID 34079125]; PGRMC1 (BioGRID) [PMID 35271311]; PLEKHA4 (BioGRID) [PMID 31091453]; POMK (IntAct/BioGRID) [PMID 32707033]; PSMC1 (IntAct/BioGRID) [PMID 26496610]; QSOX2 (IntAct/BioGRID) [PMID 26496610]; RAB9A (BioGRID) [PMID 34079125]; RBM6 (IntAct/BioGRID) [PMID 28514442, 33961781]; RPL5 (BioGRID) [PMID 35271311]; SEC61B (BioGRID) [PMID 34079125]; SLC33A1 (IntAct/BioGRID) [PMID 26496610]; SMC6 (IntAct/BioGRID) [PMID 26496610]; SOX2 (BioGRID) [PMID 34732716].
CEPT1 interacts with SPG21 (IntAct/BioGRID) [PMID 32296183]; SYNE3 (BioGRID) [PMID 34079125]; TAF1 (BIND) [PMID 12808131]; TIPARP (BioGRID) [PMID 35439318]; TMEM14B (IntAct/BioGRID) [PMID 32296183]; TMEM263 (BioGRID) [PMID 33961781]; TNIP2 (BioGRID) [PMID 27609421]; TOMM40 (IntAct/BioGRID) [PMID 26496610]; TP53 (BioGRID) [PMID 32807901]; TYRO3 (IntAct/BioGRID) [PMID 35384245]; UGGT1 (IntAct/BioGRID) [PMID 26496610]; UGT2B7 (IntAct) [PMID 24366439]; VAPA (IntAct/BioGRID) [PMID 26496610]; WDR62 (IntAct/BioGRID) [PMID 26496610]; XRCC3 (IntAct/BioGRID) [PMID 26496610]; YIPF5 (IntAct/BioGRID) [PMID 26496610]; ZNF330 (BioGRID) [PMID 34079125].